Organism: Mus musculus
Source: miEAA, miRWalk Diseases mature

microRNAs (1):
- mmu-miR-221-3p

microRNA set: Liver Neoplasms
